microRNA set: ECHS1
Species: Homo sapiens
Database: miEAA, miRTarBase mature

microRNAs (5):
hsa-miR-548a-3p hsa-miR-1-3p hsa-miR-186-5p hsa-miR-15b-5p hsa-miR-152-3p
